thiamine diphosphate metabolic process
Mus musculus, Gene Ontology annotations

The chemical reactions and pathways involving thiamine diphosphate, a derivative of thiamine (vitamin B1) which acts as a coenzyme in a range of processes including the Krebs cycle.

Identifier: GO:0042357
Synonyms: thiamin diphosphate metabolic process; thiamin diphosphate metabolism; thiamin pyrophosphate metabolic process; thiamin pyrophosphate metabolism; thiamine diphosphate metabolism; thiamine pyrophosphate metabolic process
Parent terms: is a organophosphate metabolic process; is a thiamine-containing compound metabolic process
Child terms with annotated genes: thiamine diphosphate biosynthetic process (5)
Aspect: biological process
Evidence codes: IBA biological aspect of ancestor; IDA direct assay

Genes annotated directly (1):
- Thtpa (thiamine triphosphatase): involved in, IDA PMID:18276586; IBA

Further genes annotated to more specific terms (4):
- Tpk1 (thiamine pyrophosphokinase)
- Slc25a19 (solute carrier family 25 (mitochondrial thiamine pyrophosphate carrier), member 19)
- Slc19a3 (solute carrier family 19, member 3)
- Slc19a2 (solute carrier family 19 (thiamine transporter), member 2)
